subthalamic nucleus, right
Homo sapiens, Harmonizome dataset Allen Brain Atlas Adult Human Brain Tissue Gene Expression Profiles

Set type: tissue
Association: gene-tissue associations by differential expression of gene across tissues
Measurement: gene expression by microarray

High expression (1639):
PITX2 FETUB ACTL9 LYLDT1 PATE2 CCDC14 HACE1 DNAJC27 GNPDA1 TEKT5 NOS1 PGAP4 WDR41 CCDC91 GLYATL1 TLX2 RBMY1A1 TRAPPC14 CFL1 UCHL5 CNGA1 GMIP GLRB NTS KAAG1
RGS8 SCAMP1 AKTIP SLC36A4 STAU2 LYPD5 FAABTP FGF21 IMPA1 DCAF4L2 HS3ST5 TRUB1 ZKSCAN2 TMPRSS3 MMAA RAD54B NDUFB9 CACNG5 LINC01588 PIGW VRK1 RAB14 ZFHX4-AS1 NDUFB7 LGALS13
ZBTB7B SLC25A15 KCNMB2 HPS3 PROSER2 XKR9 WDR81 NAA38 ZBTB42 FOXA3 RAD51 CEBPG FABP1 HSPA1L CRYBG2 CTSG FAM20B ENTPD2 MSH2 RP1L1 ZSCAN20 GUCY1A2 SLC25A10 RLN3 NKX6-3
LILRB5 NPSA TZMP1 SEC62 MRPL50 LMX1A ART5 KGD4 PPP1R3G MANF CACNA2D1 HCAR2 DDI2 MRPL15 TSPAN32 SNX14 ATP5ME TBC1D7 TMEM60 LMOD2 LRR1 KLHL11 MPIG6B VDAC1P1 LOC100287728
LTB4R2 MIP COPA MRPL47 ZDHHC13 RAB38 TAF1L RCAN2 PF4V1 LOC340085 EMC3 VPS18 LARP4 CISD1 BLVRA ADAMTS7P3 ABI1 CCAR2 LINC00938 NUDT8 LOC400553 KCND1 GPR39 COX7A2 LINC02908
GRB14 ENPP1 MRPS21 SP6 SLC30A10 CSTF2T LILRA3 TASL ATXN3L COQ2 LIM2 TEDC2 LYSET ZNF2 NDUFS7 TMEM87B PET100 PLRG1 COX6C COBLL1 MYBPH HYPK ABI3 TRAF6 HAND2
SLC35G1 BAX SPATC1 CHRNA5 POLR3B MARCHF10 TULP2 TNFRSF10A DDX19A FBXL9P KCNH6 SLC25A40 POFUT1 PCYOX1L NOTCH3 IL26 ITGAD SMARCAD1 TOR4A APOL5 LTN1 KRT222 LOC100130746 IDH3A VPS50
CHMP7 INTS12 TCN1 TNFRSF11A AGAP2-AS1 LINC00921 LOC729458 CLDND2 PTPRM UBE4A TMEM119 CCDC71 VAV1 MYO16 SLC25A6 ZNF526 RDH14 NDUFA1 TARS1 FURIN NANP PRICKLE3 ZNF554 PRDM5 MRPL42
FANCI CISD2 STARD7-AS1 ADAT1 RHOF MUC5AC DCD NARS1 FABP6 ZBTB11 CCN3 GJB7 FKBP6 DYNLT3 TNP2 CDC37L1 YIF1B PHF7 SEC23A IP6K1 NFKB2 EXOC6B OR13C8 KLF2 MIXL1
PLEKHG7 RNASEL PAX9 NME2P1 CETN4P SLC35G5 ANO7 MRPL2 NDUFS4 KIF9 DDT ALOX12B GRWD1 MSLN ZNF684 ZSCAN1 SLC22A12 LCE3B SSH2 PLCE1 OCLM UNC93B5 RNF38 GALP NHLH1
TSSK3 SNRPD2 ABHD11 AMBN HCK RABGEF1 CD70 VAMP8 CHEK1 ACTR10 C19orf53 CBX3 RGMB CASP14 VCPIP1 CDCA5 IRGC IGFL2 FUNDC1 LSMEM2 HSPC081 RPP25 ZNF213 KCTD9P6 FAM201B
CEP43 DUSP9 SMU1 PCDHB9 ATP6V0A1 TIMM8A ACP5 CMPK1 PLIN4 C1QL4 PHKB GDAP2 TMEM70 RTL1 UNC13D MRPS18C OR4X2 HCG9 SBK1 SFRP5 ELOVL7 RWDD2B LINC01260 KCNK17 NDNF
MGST3 SLC16A3 VMO1 ACTRT2 FCGR3B NME2 FASTKD2 ITGAX TOMM20 IMPG2 PSMB10 TATDN3 PSMC5 NANOS3 LCN6 THY1 NCF1C SNX20 NKRF RANBP6 MICOS10 ARHGEF1 ARFRP1 TSFM KBTBD13
ROPN1B ZNF165 ZFHX4 MRPL21 ARHGAP42 ENDOG CABLES2 CDT1 AFG3L2 DYRK2 RDH11 MUL1 MRPS33 LOC401913 CACNA1I TTLL4 FTMT PLXNB3 NDUFAB1 CGAS LGALS7 CPD TFAP2C CLDN16 C11ORF48
GRPEL2 PRM3 LGI2 FAM110D FITM2 SERAC1 TAT ADAMTSL5 KLF8 CA5BP1 ZC3H10 TIMM22 ACP2 PRDM7 PLBD2 ZBTB45 SCNN1B PPT1 KRT17P5 WHRN SDCBP ALPP CCDC158 KRTAP12-4 GPR157
F2RL3 KLKB1 TOP3B MAGEC2 L3MBTL4 MAGEA10 SPDYC CPS1-IT1 LOC644083 INGX LINC02076 TMEM141 TMC4 SYCE3 EMB MICOS13 FOXP2 DEPDC4 TLX1NB EIF3J TRGV5 C4orf36 LMNTD2 PTPRH UBE2F
COPB2 LARS1 TNFSF10 PARP10 PLAAT1 MOSPD1 F9 CYSLTR2 HOXC12 SPDYA LOC729887 GDF2 ACRBP TCP1 TMEM179 KLHL30 CERT1 UBE2D1 FCF1 CHMP2B SERF1B TMEM63B USO1 ARL6IP5 TRIM63
EFNA4 BTNL10P F2R PLA1A DNAH17 ARRB1 PPP1R3E SNF8 NDUFA3 PTPN6 YIPF5 TAF13 TAX1BP1 CIMAP1A STYXL2 SLC61A1 ASB10 TMEM167A REXO2 NT5DC1 TFCP2L1 RNF14 F11 PITX3 RASSF10
UBQLN1 ARHGEF16 TIMM13 SLC45A3 TERT DNAJC7 SPNS2 FAM201A CYCS COX7A2L ALAS2 ALOXE3 ZNF687 LOC100289361 CSRP2 SPIC SGCB PDCD10 PML PSMD12 CEACAM4 ZNF846 TBX21 CRMA FOXI1
COL6A5 LOC100130856 CHCHD7 SIAH3 LBX2 TBX10 PAPPA APOL3 UBLCP1 ZNF174 CCDC69 SUCLA2 ETNK1 ZNF480 SPRING1 ALCAM NDUFA6 ETHE1 BMS1P4 SIGLEC10 SPANXA2-OT1 RAD1 SPOCD1 SVOPL DYNC1I1
SPAG4 ACTR6 WWP1 MRPS12 HENMT1 BAG1 CHUK G6PC3 ITGA1 CD27-AS1 LEPROTL1 RPP25L EIF2AK3 MDFI ARHGAP27P1 VGLL3 H1-7 SRARP MRPL55 LGALS8 HMX2 GJA9 FLJ36848 DLD SLC6A15
POLD4 RNGTT KRT9 FMO5 CLEC9A TREX1 GALNT8 UVSSA SIGLEC7 TRPC3 IL23A SLC6A10PB DENND1C FGA NCAPH MKRN3 DDX18 SERHL2 GOT1 SPI1 PLD4 MR1 OR8J1 TTC24 HELZ2
TIMCCP1 CTF1 PHLDA2 SLC49A3 LOC494141 SRPK2 SMC2 CABP2 NDUFA2 INSIG2 MANSC1 BNIP3L TM2D2 ATP5PO CSAG4 MYPOP FOXE1 MECR PSD4 ZNF385A ZNF808 CDCA8 LRRC32 PLA2G12B FDX1
SPHK1 LOC100129852 USP24 TRAM1L1 TP53 FAM174C CLIC3 HAPSTR1 SESN2 LINC00574 WASH7P CELA1 NTAN1 TMEM185B CD3E TBX5 SACM1L LIME1 NFE2 STX17-AS1 MCM9 NDUFV3 NUTM2D SPRED3 TTN
CNR2 ZAN FAM216B HMOX1 C1RL SOX18 RABEP1 PDXDC1 HTR1E EIF4E3 SOX15 WDR55 SLC16A11 AUH PAQR7 RARS1 IL17REL GATC ISCA1 MAP9 CASKIN2 POLM GUCA2A IL36A CYP20A1
CHP1 TMED10P1 TJP3 THBD EPHA8 CYSRT1 RPE KCNJ15 TPPP2 ABHD16B FGF7P6 MAFK NXPE3 C11orf65 FCN1 OGDH LDHD CDS1 IL20RB KIF26A CACUL1 TMEM14A PAFAH2 CMC1 TCEAL8
GPC2 FGF23 ERICH5 KYAT3 HCRTR2 SLC1A1 GRSF1 ARG2 HEATR1 ROBO2 LRIT1 OGFOD1 RGS9BP UQCR11 ARV1 ARHGEF37 KIF23 DISP1 HSDL2-AS1 ZFYVE27 RBMX2 SYT10 NKX3-1 TRAF3IP2-AS1 CYP7A1
DNAAF3 MPC2 PHF1 RPA3 DNAJB4 IFNA16 LIX1L COMTD1 LINC00652 ISCU NXPH1 ATPSCKMT FBXO24 LOC401176 PSMC1 ESPL1 MSRB2 ABCG8 LIN28A OR2T4 LCP1 FAM3D LOC728739 PARP3 ELOVL6
RNF181 ADO RBM34 GTF2E1 TFF1 THAP7 RAPSN C16orf78 BPIFB3 ANKRD44 HAR1A FBH1 ZFAND1 METTL18 CORO1B C20orf144 BCAS2 APOA1 FGFBP1 GTPBP10 CYP27C1 SDR39U1 RHBDD3 SEMG1 AKAP19
CLPX POLR2M ARMCX3 CLIP4 GJA4 CCSER2 S1PR3 BMP2 TUSC2 SMAD6 TNNT1 RNF139 VBP1 CAVIN1 TMEM255B ATG5 GBE1 PROKR1 SLC6A1 LPCAT2 NCOA4 UQCRH KLHL7 NR5A2 ERCC2
CLEC10A INCA1 SCGB3A2 KCTD18 COPE OR4D6 TMEM125 SCGB2B2 ATP6V1B2 ERMP1 KLF1 CIB2 AFAP1L1 OR5F1 ST8SIA1 C20orf181 COX7C DMAC1 HAS3 IL17A LOC341378 PDP2 CLCA1 TMEM258 TMEM53
EVA1B CLIC2 IGFBP1 ABCC6 SNRPD1 TRIP12 ACSM3 CYP2W1 GP9 VMP1 C4orf33 OPRD1 PDCL3 RGS13 LINC00654 EID2 COX5B PCDHB3 ANO9 SMIM13 UNC93B1 ADIG NUSAP1 OR2T27 JOSD2
FAM135B MNDA HNF4A JAGN1 COPS5 IRAK3 IL17RC GALE CHCHD10 PPP1R27 CARMN BBS9 FABP4 HIF1AN HHAT IPO11 TRIM37 MATN4 NOC3L RANBP1 MUC2 TRAPPC5 KRABD1 MRPL46 CPN1
HSD17B11 SNX21 ARHGEF15 LOC100272217 ATP5F1D EIF1B ZNF672 ELOA3P UBFD1 LMBR1 PRND TMEM256 MISP SCT MED11 RBBP9 PITPNA THAP10 LINC02875 GRTP1 ST14 DARS2 SLC25A16 PAK2 ARHGEF5
RITA1 CCL14 CPB1 GAS6 HEBP1 INO80B MAGEA12 DLX4 CNIH4 TMEM33 ZNF570 CRYBG1 MTHFD2 AKT1S1 GGT8P KICS2 VCF1 C6orf47 E2F1 TSGA10 NCF4 WDR12 MARF1 FAM177A1 ANKRD34B
FAM74A1 MNMIP1 BCL2L13 DNAJB13 GSPT1 PCGF5 HMGB4 PRKG2 MCF2 SEC14L2 C11orf24 FHDC1 TEX13B ATP5PD TBATA KLHL6 AOC2 ALKBH6 TAB3 SLC22A15 NACC1 CD274 VEGFB NAIF1 GPIHBP1
LOC646513 NUDT13 LHFPL3 H1-9P MINDY3 SCN1A CRACR2B DHH JMJD4 SF3B4 RAB39B CISD3 SLC25A19 NDUFS6 PDE11A GLRX2 CTTN GGH LINC00687 HORMAD2 ELMOD1 THADA ERF ALKBH7 PSMD14
HCCS B3GAT1-DT GAPDHS TM6SF1 RNF26 KRT6C FBXO45 SH2D3A ICAM2 LOC100129455 CAPN13 RECQL CYP4F8 LOC646938 FBN3 CCNB1 BAG2 ATP6V0A4 TBK1 FGF7 LCE1F BPGM BARX1 UPRT ACE2
DNAJB9 SLC30A5 ZNF485 FGF6 ELANE IGF2 CRNKL1 LCN9 GPRIN3 CILP2 SLX9 IFIT1 OR52W1 ST20-AS1 LOC100128816 PIK3CG PEAR1 ANKRD33 GMNC WT1-AS SPDEF PIK3C3 WDR37 COPS3 TOMM22
BIN3-IT1 CCL21 WNT11 NEK1 CDKN2A-AS1 ZNF252P SAMHD1 UQCRHL ZBTB12 MTRR ASCC2 CMC4 OR5C1 TYMP HCN3 MASTL NOSTRIN SEC14L5 RIN3 BEND6 PEX11G PPP1R18 NCKAP5L ZFYVE19 TACSTD2
SHOC2 GARIN5A PSMB9 HLA-L TMEM40 TEKT4 MYADML NR0B2 ZNF341 KRT83 SNX6 KLK12 GLYATL2 TMEFF1 ZDHHC24 UCN2 HAUS6 ATPAF1 GRPEL1 TNFRSF13C TTF2 PRR34 KIR3DL1 ZNF558 FRG2C
KIF26B GON7 GMPR2 FNDC11 FUT6 GKN1 SCP2 HCN2 CISH KCTD9 DHRS4L1 SDF2L1 ARFGAP2 OSR2 MRM1 EFNA2 ZBTB5 RNF121 PLEKHH2 C1GALT1C1 TSLIG3A C12orf56 PIGB SLC46A3 FKBP2
PSMC2 CXCL8 MXD3 LAMTOR4 SLC4A8 NDUFB6 EHMT1 CNGB1 PRR5L PCDHB13 KTN1-AS1 OR1F2P OR3A3 HELZ FIG4 NAPA HINT2 LOC100130691 TFE3 ZNF621 ARHGAP24 ANAPC13 FAM124B XPR1 SLC25A3
TMEM50B URB2 ATP10A PRR22 SLC9A8 TMEM164 GH1 SLC10A1 KCNK5 NFIL3 ALG12 BOLA2 SEC24C RASAL3 PLBD1 GMFG MYBPC3 ZFYVE1 LOC729973 L3MBTL3 DFFA MINPP1 TRAPPC3 LINC01126 PGRMC2
WBP1L CCNG1 ERMAP ERG ARMC5 CLEC11A MIPOL1 TMEM72 ANKRD52 LOC648987 ZNF703 HPGDS TMEM191C DMD EXTL2 NDUFA12 ETFB ARSF ASTN2 SLC6A19 SVIP NSG1 DEFB124 KIAA1549 TPD52
CPSF2 PIK3AP1 RETN PPARGC1A ORM2 SYTL3 SPIRE2 CENPK AFG1L NOMO1 RWDD1 A4GALT CLCN5 SLC12A6 C19orf48P NIPA1 IFNAR2 RNF151 ATP1A1-AS1 ZNF367 NDST1 CDC42EP1 RPL13AP17 PRRG2 ITGB1BP1
SMAP1 BTBD18 SOX8 TLR10 C21orf58 KCNJ14 GHITM TTC23 CYP2F1 OPA1 BCL2L12 NCAM1 TMEM191B SLC39A1 NOP9 LOC729305 CHRM5 INS PHOSPHO1 HBD ESRRG LRRC43 OR3A2 DNAJC28 CLTRN
C1QB ACACB TBCEL MYL2 MPC1 CX3CR1 UTF1 KLF4 HDAC2 CCDC28A MRPL57 SERPINB10 CLCN1 CEP170P1 XRCC3 CEL KCNA6 TBKBP1 CELA2B DNAJA4 GCLM C16orf95 PBX3 PIGN YIPF4
SIRT6 ZNF525 MANEAL IMMT TM9SF4 IRX6 LINC02913 TRPT1 ZNF157 SHOX HDAC11 TTC39B C17orf75 ARMCX1 NCKAP1L PRAM1 SSTR4 NEDD4 NXPH4 CD7 TTLL2 TADA1 HBB TYW2 CRLF2
C10orf88 G3BP2 PLEKHA8P1 CEP63 CDIPTOSP CIMIP7 PLA2G2D ARID3C RREB1 ECHDC1 UQCRB PMAIP1 SMOC2 DNM3 GAL3ST4 STXBP6 TMEM37 OR4P4 CNTFR PRKAA1 GAS8-AS1 GIMAP2 NUDT19 UNC5C KCNE5
IFT54 OR10H1 TMEM100 SIX5 CLEC12A ATP6AP2 CDH23 DIP2A STPG2 CACNG1 UFSP2 SLC39A9 CD2 RNASEH2C GALNT14 PRB3 TMEM273 CASKIN1 THUMPD3 NSF PNP CREBRF CCM2L ACBD4 ZNF593
TGDS IARS2 VPREB3 HOXB-AS3 SOAT1 SYNJ1 KCMF1 MYC MMP25 LOC400099 PSMB2 TRIM65 TRIM10 SLC38A1 ITGA5 TRIM16L DMWD TROAP LIAS NID2 SMIM12 AP1S2 TMPRSS12 ZC3H8 COPS2
DIPK2B CAB39 DUXA HMG20B FAT3 PI3 MFN2 NPCDR1 PRMT3 AFF3 LRRC8D AZI2 ROMO1 TAF9B LMX1B BCL6B TXLNA MRPS14 MITF CDR1 DNAJC15 CREB3L2 HIGD1A KRTAP10-5 KCNG4
LGALS1 CUTC IL18 EIF5A FOXR1 IKZF5 BTBD16 HHEX SLC67A1 CCDC25 ROBO1 PEDS1-UBE2V1 RTRAF RNF128 EIF4BP3 ARID3A BANF1 FOXN4 SPMIP6 FLJ38576 PROM2 EIF5A2 DMRT2 KIRREL2 CLDN14
ANKRD2 OR7E5P EXT1 CLCN3 TAP2 TPSG1 COX6A1 KRT10-AS1 KSR1 ITCH BZW1 LIPT2 SHD PEAK1 B3GNT6 PSPH SOX17 CEPT1 TMT1B ARFGEF1 NKX2-5 CSH1 TMX2 ABITRAM ST6GALNAC3
RANBP17 CCR9 FBLIM1 SLC39A7 TRAPPC9 RALB IL22RA2 ADRA2B DMXL1 MIMS2 KRTAP23-1 PIK3R6 CCDC85B PSMG4 SLC16A1 WFDC8 POLR2F ENPP4 SLC19A1 FOXQ1 BLVRB CENPQ ALDH18A1 DPH3P1 GRM2
H2AC19 FERMT3 ZDHHC20 VWA1 CYP2U1 CTAGE11P RPL23AP82 NKX6-1 RUSC1-AS1 MRGBP LONP2 FGR TRAM2-AS1 EXOSC1 APCDD1L NMRAL1 LINC00315 MOSPD2 SH3BGRL BCL2L10 DUSP15 COX20 KIRREL1 MFSD11 KRT85
AP2B1 NDUFAF6 PTPRU PRXL2B HSPA4L YIPF2 DQX1 GATA1 CTU1 PLD1 HIF3A MAP2K7 LINC03122 ST6GALNAC1 DKFZP434F142 C19orf44 CDX1 C12orf57 CSE1L HSD17B4 RAB9A PGAP2 FOXL2 MRPS18A PTPRCAP
CRB2 MAMSTR S100A14 CYRIB LHX8 MRAP2 IZUMO4 UBE2Q2 SESTD1 DEF8 MPPE1 SLC35F2 CD8B ZNF805 ANKRD29 TRIOBP NDUFS5 MARK1 RFPL4A FXR1 C5orf58 CARF OTULIN FLNC CPS1
BEX3 TREM2 BCAT1 LILRP2 ETFA CYP4B1 ADCY4 TBC1D15 TAS2R41 SNHG28 CHCHD2 SLC17A6 CADPS AP3M1 ABCG2 AZGP1 ANKRD65 PSMB8 C1QC BRF1 SPINDOC MIMS1 KRTAP19-7 ASCL1 MUSTN1
UBQLN4 TMEM88 C16orf54 TNNI3 PIK3CA HYAL1 RELB IBA57 FOXS1 NXF3 LRP6 POMC GFM2 GLRX3 LOC389199 SLC5A11 HYKK OR4F21 GAS2 TLE1 CA5B NDUFB10 SERF2 SPATA22 DOK3
TREML1 TSPAN31 ILK RNF180 MGAT1 MRPS24 NKX2-3 ATP5F1E OS9 SLC35D2 MUC3A HS3ST3A1 FKBPL CBX8 CLDN15 ZNF317 DGKQ RAB3GAP2 PERM1 H2AC16 TAPBPL MS4A15 ASAP2 NICOL1 NDUFB1
ADGRG6 BPNT2 ESR1 BLTP3B MAP4K1 SERPINB9 RDH12 ZNF775 AFF2 CDHR5 KLHL1 MARVELD2 ASIC3 POLR2A REEP5 SYNJ2BP ABCB7 DKK4 OR8S1 ALDH1B1 GOLPH3L RGS16 MRPL52 USP8 BCORP1
IGFLR1 DCAF12L2 RHBDD1 ZNF324B LSM1 AJUBA FCMR MVP GRIN3A LGI3 HDLBP SLC25A2 TMEM14C LOC100128775 RNF144B ARHGAP27 FMO4 SPHK2 RRM2B OCIAD1 SLC35E3 ZSWIM4 DLEU7 ZNF106 STAP2
ZNF81 EIF3H DENND2C MYBL1 CPM PSMG2 HAPLN2 C1QA HIGD1B TBL3 EYA4 EFHC1 RABGGTA CLPS WNT10A SPIN2B AK1 OR1K1 SLC25A20 MAGEA5P DNAJC11 NACC2 SLC27A5 VRTN RPGRIP1
LINC01191 LIMS2 INPP4B COX5A CIROZ GARIN1A KIF1C ZNF19 C12orf75 LCP2 HSD11B2 P2RX3 TYW3 BST1
